Organism: Rattus norvegicus
Source: Rat Genome Database disease ontology annotations
Evidence codes: ISO sequence orthology

Genes annotated directly (11):
- Otx2 (orthodenticle homeobox 2): ISO from ClinVar PMID:25741868
- Rbp4 (retinol binding protein 4): ISO from ClinVar PMID:25741868
- Arhgap35 (Rho GTPase activating protein 35): ISO from ClinVar PMID:25741868
- Nars2 (asparaginyl-tRNA synthetase 2, mitochondrial): ISO from ClinVar PMID:25741868
- Rarb (retinoic acid receptor, beta): ISO from ClinVar PMID:14973393
- Sox2 (SRY-box transcription factor 2): ISO PMID:12612584; ISO from CTD PMID:21532573
- Stra6 (signaling receptor and transporter of retinol STRA6): ISO from CTD PMID:17273977; ISO PMID:17273977
- Rax (retina and anterior neural fold homeobox): ISO from CTD PMID:15789424
- Chd7 (chromodomain helicase DNA binding protein 7): ISO from ClinVar PMID:16155193
- Vsx2 (visual system homeobox 2): ISO from ClinVar PMID:15257456
- Bcor (BCL6 co-repressor): ISO from ClinVar

Further genes annotated to more specific terms (5):
Aldh1a3, Naa10, Nr6a1, Sema3e, Wnt7b

Disease: Anophthalmia
Congenital absence of the eye or eyes.
Identifier: DOID:9002049
Synonyms: anophthalmias; anophthalmos
Parent terms: is a Eye Abnormalities
Child terms with annotated genes: syndromic microphthalmia 1 (2); syndromic microphthalmia 9 (6)
